Organism: Homo sapiens
Source: Enrichr library Jensen DISEASES
Set type: genes associated with a disease
Resource: http://diseases.jensenlab.org/

Genes (9):
GRIN2A, GRIN2B, SHH, PFAS, MIR496, ADNP, RBP1, ADH7, NOX3

Set: Fetal alcohol syndrome
